GO term: artery development
Species: Gallus gallus
Database: Gene Ontology annotations
Description: The progression of the artery over time, from its initial formation to the mature structure. An artery is a blood vessel that carries blood away from the heart to a capillary bed.
Identifier: GO:0060840
Parent terms: is a blood vessel development
Child terms with annotated genes: aorta development (16); artery morphogenesis (23)
Aspect: biological process
Evidence codes: IEA electronic annotation

Genes annotated directly (2):
- BMPR2 (bone morphogenetic protein receptor type 2): involved in, IEA
- HOXA1 (homeobox A1): involved in, IEA

Further genes annotated to more specific terms (25):
- A0A8V0XN14
- A0A8V0XY91
- ANGPTL3 (angiopoietin like 3)
- BMP4 (bone morphogenetic protein 4)
- BMPR1A (bone morphogenetic protein receptor type 1A)
- CHRD (chordin)
- DLL4 (delta like canonical Notch ligand 4)
- ETS2 (ETS proto-oncogene 2, transcription factor)
- GJA5 (gap junction protein alpha 5)
- HES1 (hes family bHLH transcription factor 1)
- JAG1 (jagged canonical Notch ligand 1)
- LOC101748577 (uncharacterized LOC101748577)
- LRP2 (LDL receptor related protein 2)
- MYLK (myosin light chain kinase)
- NGFR (nerve growth factor receptor)
- NKX3-1 (NK3 homeobox 1)
- NOG (noggin)
- NOTCH1 (notch 1)
- PDGFRB (platelet derived growth factor receptor beta)
- PROX1 (prospero homeobox 1)
- RBPJ (recombination signal binding protein for immunoglobulin kappa J region)
- SNED1 (sushi, nidogen and EGF like domains 1)
- STRA6 (stimulated by retinoic acid 6)
- TBX2 (T-box transcription factor 2)
- TGFB2 (transforming growth factor beta 2)
